axonemal microtubule
Mus musculus, Gene Ontology annotations

A microtubule in the axoneme of a eukaryotic cilium or flagellum; an axoneme contains nine modified doublet microtubules, which may or may not surround a pair of single microtubules.

Identifier: GO:0005879
Parent terms: is a cytoplasmic microtubule; part of axoneme
Child terms with annotated genes: A axonemal microtubule (47)
Aspect: cellular component
Evidence codes: IBA biological aspect of ancestor; IDA direct assay; IEA electronic annotation; ISO sequence orthology; ISS sequence or structural similarity

Genes annotated directly (14):
- Arfgef2 (ARF guanine nucleotide exchange factor 2): located in, ISS; ISO; IEA
- Arl6 (ADP-ribosylation factor-like 6): located in, ISS
- Cfap144 (cilia and flagella associated protein 144): located in, ISO
- Cfap77 (cilia and flagella associated protein 77): located in, IEA; ISO
- Efhc1 (EF-hand domain (C-terminal) containing 1): is active in, IBA | located in, ISS; ISO
- Kif9 (kinesin family member 9): located in, IDA PMID:39092789
- Nme7 (NME/NM23 family member 7): is active in, IBA | located in, IDA PMID:37295417; ISS; IEA; ISO
- Pierce1 (piercer of microtubule wall 1): located in, IEA; ISS; ISO
- Pierce2 (piercer of microtubule wall 2): located in, IEA; ISS; ISO
- Rpgrip1l (Rpgrip1-like): located in, ISO
- Saxo1 (stabilizer of axonemal microtubules 1): is active in, IBA | located in, ISO
- Tektip1 (tektin bundle interacting protein 1): located in, ISS
- Tuba1a (tubulin, alpha 1A): located in, IEA; ISO
- Tubb4b (tubulin, beta 4B class IVB): located in, IEA; ISO

Genes annotated directly: is active in, IBA | located in, ISS; IEA; ISO (8):
Cep162 Cfap107 Cfap20 Cfap210 Efhb Efhc2 Enkur Spag8

Genes annotated directly: located in, ISS; IEA; ISO (14):
Tekt1, Cfap95, Cfap45, Cfap161, Mns1, Pacrg, Cfap52, Tekt3, Ribc2, Tekt2, Cimip2c, Cfap141, Cfap276, Spaca9

Genes annotated directly: is active in, IBA (4):
- Ift70b (intraflagellar transport 70B)
- Ift70a1 (intraflagellar transport 70A1)
- Saxo2 (stabilizer of axonemal microtubules 2)
- Ift70a2 (intraflagellar transport 70A2)

Genes annotated directly: located in, ISS; ISO (4):
Cfap126 Cfap53 Cimip2b Tekt4

Further genes annotated to more specific terms (16):
- Cfap206 (cilia and flagella associated protein 206)
- Cfap68 (cilia and flagella associated protein 68)
- Cfap90 (cilia and flagella associated protein 90)
- Cimip2a (ciliary microtubule inner protein 2A)
- Dusp21 (dual specificity phosphatase 21)
- Efcab6 (EF-hand calcium binding domain 6)
- Ribc1 (RIB43A domain with coiled-coils 1)
- Saxo4 (stabilizer of axonemal microtubules 4)
- Spmip10 (sperm microtubule inner protein 10)
- Spmip11 (sperm microtubule inner protein 11)
- Spmip5 (sperm microtubule inner protein 5)
- Spmip6 (sperm microtubule inner protein 6)
- Spmip8 (sperm microtubule inner protein 8)
- Spmip9 (sperm microtubule inner protein 9)
- Tekt5 (tektin 5)
- Tektl1 (tektin like 1)
